DRC7 (Homo sapiens): relations recorded in MSigDB transcription factor motif sets

DRC7 has its expression controlled by STAT1; STAT5A; STAT5B.